Organism: Homo sapiens
Source: Enrichr library Virus-Host PPI P-HIPSTer 2020
Set type: human proteins that interact, or are predicted to interact, with a virus or viral protein
Resource: http://phipster.org/

Genes (33):
UBC, FN1, POLR1C, YWHAG, ESR1, POLR2J3, YWHAB, HDAC1, POLR2B, CDK2, TARS1, YWHAQ, CUL1, BAG3, UBD, POLR2J2, CUL3, RXRA, POLR3B, VARS1, RAD23B, STAT3, POLR2C, YWHAE, YWHAH,
THRA, ATM, APP, EP300, YWHAZ, SFN, POLR2J, MSN

Set: Variola virus RNA polymerase (gene: H5_5R)
